Organism: Candida albicans SC5314
Source: Gene Ontology annotations
Aspect: molecular function
Evidence codes: IEA electronic annotation

Genes annotated directly (1):
- CAALFM_C201920CA (uncharacterized protein): enables, IEA

GO term: 1-alkyl-2-acetylglycerophosphocholine esterase activity
Catalysis of the reaction: a 1-O-alkyl-2-acetyl-sn-glycero-3-phosphocholine + H2O = 1-O-alkyl-sn-glycero-3-phosphocholine + acetate + H+.
Identifier: GO:0003847
Synonyms: 1-alkyl-2-acetyl-sn-glycero-3-phosphocholine acetohydrolase activity; 2-acetyl-1-alkylglycerophosphocholine esterase activity
Parent terms: is a carboxylic ester hydrolase activity
